GO term: bisphosphoglycerate mutase activity
Species: Dictyostelium discoideum
Database: Gene Ontology annotations
Description: Catalysis of the reaction: 3-phospho-D-glyceroyl phosphate = 2,3-bisphospho-D-glycerate.
Identifier: GO:0004082
Parent terms: is a intramolecular phosphotransferase activity
Aspect: molecular function
Evidence codes: IEA electronic annotation; ISS sequence or structural similarity

Genes annotated directly (1):
- gpmA (phosphoglycerate mutase): enables, IEA; ISS
